# immunodeficiency 15B

Organism: Homo sapiens
Source: Rat Genome Database disease ontology annotations
Evidence codes: IAGP association of genotype and phenotype

A severe combined immunodeficiency characterized by onset in infancy of life-threatening bacterial, fungal, and viral infections, failure to thrive, impaired differentiation and activation of immune cells, and hypo- or agammaglobulinemia but relatively normal B and T cell numbers that has material basis in homozygous or compound heterozygous mutation in the IKBKB gene on chromosome 8p11.21.

Genes annotated directly (1):
- IKBKB (inhibitor of nuclear factor kappa B kinase subunit beta): IAGP from OMIM; IAGP from ClinVar PMID:25741868; IAGP from ClinVar PMID:28492532

Identifier: DOID:0111959
Synonyms: IMD15B; SEVERE COMBINED IMMUNODEFICIENCY DUE TO IKK2 DEFICIENCY
Parent terms: is a autosomal recessive disease; is a severe combined immunodeficiency; is a IMMUNODEFICIENCY 15
